# transcription regulatory region nucleic acid binding

Organism: Rattus norvegicus
Source: Gene Ontology annotations
Aspect: molecular function
Further genes annotated only to more specific terms: 1193
Evidence codes: ISO sequence orthology

Binding to a nucleic acid region that regulates a nucleic acid-based process. Such processes include transcription, DNA replication, and DNA repair.

Genes annotated directly (2):
- Bcl11a (BCL11 transcription factor A): enables, ISO
- Lin54 (lin-54 DREAM MuvB core complex component): enables, ISO

Identifier: GO:0001067
Parent terms: is a nucleic acid binding
Child terms with annotated genes: transcription cis-regulatory region binding (1190); regulatory region RNA binding (5)
